Organism: Drosophila melanogaster
Source: Alliance of Genome Resources curated wild-type expression

Genes expressed here (2):
- ap (apterous): (adult stage, in situ reporter) PMID:18403201
- ChAT (Choline acetyltransferase): (adult stage, in situ reporter) PMID:21120933

Structure: transmedullary Y neuron TmY2
Transmedullary Y wide-field neuron that terminates with bleb-type arborizations in lobula layers 3 and 4, and in lobula plate layer 1. It displays both fine and bleb-type arborizations in medulla layers M4, M5, M8 and M9, but has only fine arborizations in medulla layer M6 (Morante and Desplan, 2008; Fischbach and Dittrich, 1989). It is a cholinergic neuron (Varija Raghu et al., 2011).
Identifier: FBbt:00003819
Synonyms: TmY2
Parent terms: is a transmedullary Y neuron; is a adult cholinergic neuron; is a optic lobe wide-field columnar neuron
